Organism: Xenopus tropicalis
Source: Gene Ontology annotations
Aspect: molecular function
Evidence codes: IEA electronic annotation

Genes annotated directly (2):
- LOC100490887: enables, IEA
- nnt: enables, IEA

GO term: proton-translocating NAD(P)+ transhydrogenase activity
Catalysis of the reaction: H+(in) + NAD+ + NADPH = H+(out) + NADH + NADP+.
Identifier: GO:0008750
Parent terms: is a proton transmembrane transporter activity; is a oxidoreduction-driven active transmembrane transporter activity; is a active monoatomic ion transmembrane transporter activity
